Organism: Homo sapiens
Source: Harmonizome dataset DisGeNET Gene-Disease Associations
Set type: disease
Association: gene-disease associations curated from genetic association studies
Measurement: genetic association by data aggregation from genome-wide association and other genetic association studies

Genes (12):
TSPYL2, TNFRSF8, TIA1, MYC, ARID1B, ALK, RHOJ, SMUG1, IL1B, NCAM1, HAVCR2, IL3RA

Set: Subcutaneous Panniculitis-Like T-Cell Lymphoma
Link: https://www.disgenet.org/browser/0/1/0/C0522624
